# resistance to chemicals: increased (sodium chloride)

Organism: Saccharomyces cerevisiae S288C
Source: Saccharomyces Genome Database phenotype annotations

Genes whose perturbation gives this phenotype (2):
- HAL5 (protein kinase HAL5): overexpression, classical genetics PMID:10207057
- SAT4 (serine/threonine protein kinase SAT4): overexpression, classical genetics PMID:10207057

Parent terms: is a resistance to chemicals: increased
